squamous cell neoplasm
Drosophila melanogaster, Alliance of Genome Resources disease annotations

A cell type benign neoplasm composed_of epithelial cells located in the ectodermal or endodermal cells linking body cavities.

Identifier: DOID:3168
Synonyms: epidermoid cell tumor; squamous cell neoplasms; squamous cell tumor
Parent terms: is a cell type benign neoplasm; is a Glandular and Epithelial Neoplasms
Child terms with annotated genes: squamous cell carcinoma (238); papilloma (32); papillary carcinoma (2)
Evidence codes: IEA electronic annotation

Associated genes (1):
- wmd (wing morphogenesis defect): implicated via orthology, IEA based on STRAP (Hsa)

Further genes annotated to more specific terms (267):
trr Cbl Xpc agt Skp2 Gpxl E(spl)m3-HLH hoe2 Tet exd CG10077 kay Pa1 fkh Spn28Db upSET His2A:CG33841 spen nAChRbeta1 Psi CAH6 Sap-r CG32354 His2A:CG33835 Ku80
Spn88Eb smo GstT4 B-H1 raskol spo CAH5 CG17684 Ras85D Pten Manf Cortactin Prx2 Ercc1 Dif HtrA2 Pc babo Psc Kdm4B His2A:CG33814 SC35 CG10602 Gapdh1 His2A:CG33844
nAChRalpha5 His2A:CG33820 CAH4 Det His2A:CG33862 CG7560 CG13801 Diap2 RunxA Caf1-105 CG17249 Spn53F Gcn5 CG43366 nAChRalpha6 Arpc1 pll htl CG4332 sgg Cyp305a1 Timp XRCC1 Zir Myd88
His2A:CG33859 B-H2 Fmr1 Rm62 lz Cyt-c-p 14-3-3zeta stg CG33177 FoxP GstT1 mahe dl fra His2A:CG33829 Hr96 Bsg Spn43Aa Ing5 gbb Cyp12a4 CG15365 G9a CD98hc Tehao
WDR79 conv LanB2 His2A:CG33808 Kdm5 Tsp66E sr Spn28Da His2A:CG33826 Spn28F ninaB BI-1 Ephrin nAChRalpha4 CycE kug FER Ddr Mlh1 CG33178 vtd CG7379 His2A:CG31618 Spn55B Akt
CG7497 MCPH1 CAH16 Cyp12c1 ry kar FANCI Cyp301a1 Mkk4 Gapdh2 His2A:CG33832 CAH7 CG11262 Vha44 CG11034 Lpt Set2 Fancl Eaat1 mnd His2A:CG33823 Antp Eph GstT3 Axn
E(z) Diap1 nec Spn27A GstT2 Odc1 Spn47C Prx1 nAChRalpha3 emb nan Pvr His2A:CG33853 awd CenG1A His2A:CG33856 btl tai hyx hoe1 Cyp303a1 XNP Cdk4 Mgstl Cyp304a1
Spn28B run nAChRbeta2 ems His2A:CG33850 His2A:CG33865 CatB Fancm Bap170 Idh Smox Mmp2 Ogg1 Spn88Ea smal CG8197 Egfr Irbp E2f1 ome RunxB Toll-9 cora PolE1 Cyt-c-d
Cyp49a1 csw Cyp12d1-d spel1 St3 JMJD6 rictor phtm Myc Jra sl Spn85F SF2 His2A:CG33817 JhI-21 Cat D CG30016 arm Src42A CTCF E5 SKIP Utx His2A:CG33838
Wwox Spn42Dd Abl Spn28Dc Odc2 Mkp3 Cyp12a5 Cyp12b2 CG31693 CG45002 Prosbeta1 His2A:CG33847 Cyp18a1 ptc caly CAH9 Kdm4A Arpc5 hop Tl p120ctn gb Fak Cyp12e1 slp1
CycD Daxx Cyp12d1-p p53 CG9010 twe Calr St1 Spn38F nAChRalpha7 nAChRalpha1 tefu spok bnl gskt Spn31A Mer
